# positive regulation of endoplasmic reticulum calcium ion concentration

Organism: Drosophila melanogaster
Source: Gene Ontology annotations
Aspect: biological process
Evidence codes: IMP mutant phenotype

Any process that increases the concentration of calcium ions in the endoplasmic reticulum.

Genes annotated directly (1):
- emei (emei): involved in, IMP PMID:31649333

Identifier: GO:0032470
Synonyms: elevation of calcium ion concentration in endoplasmic reticulum; elevation of endoplasmic reticulum calcium ion concentration; elevation of ER calcium ion concentration; endoplasmic reticulum calcium ion concentration elevation
Parent terms: is a endoplasmic reticulum calcium ion homeostasis
